# response to light stimulus (GO:0009416)

Organism: Mus musculus
Source: miEAA, GO Annotations indirect mature

microRNAs (76):
mmu-miR-10a-5p, mmu-miR-122-5p, mmu-miR-125a-3p, mmu-miR-129-1-3p, mmu-miR-129-2-3p, mmu-miR-129-5p, mmu-miR-1306-5p, mmu-miR-136-5p, mmu-miR-139-5p, mmu-miR-143-3p, mmu-miR-146a-5p, mmu-miR-150-5p, mmu-miR-15a-5p, mmu-miR-181a-5p, mmu-miR-1894-5p, mmu-miR-1896, mmu-miR-199a-3p, mmu-miR-199b-3p, mmu-miR-223-3p, mmu-miR-27a-3p, mmu-miR-27b-3p, mmu-miR-296-5p, mmu-miR-297a-5p, mmu-miR-297b-3p, mmu-miR-297b-5p,
mmu-miR-297c-5p, mmu-miR-301b-3p, mmu-miR-3064-5p, mmu-miR-3065-5p, mmu-miR-3072-3p, mmu-miR-3085-3p, mmu-miR-30e-5p, mmu-miR-3100-3p, mmu-miR-324-3p, mmu-miR-329-3p, mmu-miR-335-3p, mmu-miR-340-5p, mmu-miR-342-3p, mmu-miR-362-3p, mmu-miR-377-3p, mmu-miR-448-3p, mmu-miR-466a-3p, mmu-miR-466d-3p, mmu-miR-466d-5p, mmu-miR-466e-3p, mmu-miR-466f-3p, mmu-miR-466h-5p, mmu-miR-466i-3p, mmu-miR-466i-5p, mmu-miR-466j,
mmu-miR-466k, mmu-miR-466l-5p, mmu-miR-466m-3p, mmu-miR-466m-5p, mmu-miR-466n-3p, mmu-miR-466n-5p, mmu-miR-466o-3p, mmu-miR-467f, mmu-miR-467g, mmu-miR-471-3p, mmu-miR-488-3p, mmu-miR-542-3p, mmu-miR-547-3p, mmu-miR-669a-3-3p, mmu-miR-669a-3p, mmu-miR-669f-3p, mmu-miR-669i, mmu-miR-669j, mmu-miR-669m-3p, mmu-miR-669m-5p, mmu-miR-669o-3p, mmu-miR-692, mmu-miR-758-3p, mmu-miR-7a-5p, mmu-miR-7b-5p,
mmu-miR-9-5p
